# PURB (purine rich element binding protein B)

Organism: Homo sapiens
Source: ChEA3 tissue library, retina
Content: genes co-expressed with the factor in samples of this tissue

Co-expressed genes (299):
ARHGAP42, ZDBF2, MTFR1, EPB41L2, TPD52, PROM1, WASF3, IMPG2, RP1, CAMK2D, ATP6V1B2, RABL3, CRX, STX3, RASGRF2, SYT1, SEC62, MREG, HIPK1, CDC40, UBL3, NKIRAS1, LRIT3, CPE, CABP5,
ZRANB1, SEC24B, CLCN3, CPLX4, RCAN3, PKIB, PDC, TDRD7, GPATCH11, RORA, CADM2, JAK2, SESN1, SAMD7, MYO3B, CDHR1, WI2-1896O14.1, RD3, CADM1, BBS7, FEM1C, RNF170, TMEM237, NDRG3, PDZPH1P,
PCARE, IFT88, TTC3P1, RP11-372E1.7, GRAMD1B, GPR160, MYNN, ANP32E, SYNJ1, NXPH1, WDR17, MPP4, FRMPD1, KAT2B, FSTL5, ACSL6, GNB5, SVOP, ARL6, DPF3, ANKRD33B, PLCXD2, UNC119, SAMD8, ARFGEF1,
CEP120, EFR3A, FBXL17, CTBP2, AP3M2, ABCA4, AKAP9, TMX4, USP12, ZNF883, SUZ12, ELOVL4, DENND5B, HOOK1, HS3ST3B1, CNNM4, KIF2A, PRPH2, CTB-127M13.1, TMED8, SPRYD7, NAPB, AC079922.2, CUTC, NLK,
GOLGB1, VPS37A, MAK, PDE6C, ACBD5, B3GAT2, GREM2, VPS36, RS1, ARK2N, CUL1, RAB18, MAP7, UFL1, TULP1, PRKACB, ARL13B, ZDHHC2, CNGB1, RCVRN, RPGRIP1, NEK4, TAPT1, SLU7, AKAP11,
PDE4DIP, TP53BP2, CH17-472G23.4, LIG4, TSLIG2, SHOC2, CCDC186, CCSAP, CETN4P, SLC6A6, SEPTIN4, GNAT2, BTBD8, LNPK, CACNA2D4, TENT4B, ZNF569, ZNF30, EPS8, FSD1L, PTPN13, SV2B, ZNF540, TERF2IP, UCHL5,
DOC2B, CCDC181, COBLL1, PDE6H, FAM8A1, MTMR9, AGGF1, RP11-379K17.2, DIRAS2, CLCN4, ADCY1, MAOA, UBR2, MAP2, DNAJC6, TOMM70, LHFPL3, CNST, PCNP, RNF6, RNF11, SCGN, HSPA4L, BBS4, THAP5,
CAMK1D, AFTPH, RAB28, PDCD4, OXR1, PCDHAC2, TMF1, GABRR2, GUCY2D, RHPN2, FAM76A, RP11-4K3__A.3, FAM234B, NSF, SIK2, MEGF9, EPB41L5, NCOA2, IKZF5, SCRN1, PRKD3, UBR3, CYTH1, AHI1, FAM20B,
KCNV2, BPNT2, PPM1A, RALGPS2, NTNG2, CACNB2, ENO2, PRKAA2, CILK1, PIH1D2, YPEL2, TMEM132C, NR1D2, DHRS7, UNC13B, TRBV26, TRAJ1, ASB8, LPGAT1, BAG5, ADAMTS3, ZNF34, NR2E3, SAXO6, ANO2,
WWP1, KCNB1, PPP2R2B, PRM3, NRL, CROT, R3HCC1L, ASH2LP1, APPL1, CPEB3, MARCHF1, PDCL, PAIP2B, ARHGAP5, SLC17A5, ARB2A, SERINC1, PPP3R1, UBE2Q2, LRRC8B, LGALSL, KLHL8, DLG4, DNAJC27, LRP4,
TDH, WAC, KRT222, ANKRD12, DCUN1D3, LNP1, NBR1, GKAP1, DCLK3, SSX2IP, PDHX, SMIM13, PHAX, RP11-282M24.1, FBXO8, AIPL1, LRRIQ1, ACSL3, LMOD1, EXOC8, PSD, PDE6B, HERC3, LRIT1, CACNA1F,
TTBK2, CAMK2G, TRAJ2, PSKH2, LRIT2, ZBTB34, PLCH2, GLMN, COBL, SGIP1, NECAP1, PDZD8, PPP2R5E, GCC2, MOAP1, PHC3, ANKRD17, NDFIP1, MTMR7, SYP, CDS1, FBXW11, GUCA1B, CTR9
